Organism: Caenorhabditis elegans
Source: Gene Ontology annotations
Aspect: biological process
Evidence codes: IBA biological aspect of ancestor; IEA electronic annotation

Genes annotated directly: involved in, IBA (8):
- gtl-1 (TRPM SLOG domain-containing protein)
- trpl-4
- trpl-3
- gtl-2 (LSDAT_euk domain-containing protein)
- ced-11 (Protein ced-11)
- F13B12.3
- trpl-2 (Ion_trans domain-containing protein)
- gon-2 (LSDAT_euk domain-containing protein;Transient receptor potential channel)

Genes annotated directly: involved in, IEA (18):
zipt-1, smf-3, smf-1, zipt-7.1, zipt-9, zipt-7.2, zipt-2.4, zipt-2.1, zipt-2.2, zipt-3, smf-2, zipt-11, eat-6, zipt-17, zipt-16, zipt-2.3, zipt-13, zipt-15

Further genes annotated to more specific terms (297):
abts-1, acd-1, acd-2, acd-3, acd-4, acd-5, acr-10, acr-11, acr-14, acr-15, acr-16, acr-17, acr-18, acr-19, acr-2, acr-20, acr-21, acr-23, acr-24, acr-25, acr-3, acr-5, acr-6, acr-7, acr-8,
acr-9, asic-1, asic-2, atp-1, B0303.11, B0310.1, C09D4.1, C09E8.1, catp-1, catp-2, catp-3, catp-4, ccb-1, ccb-2, cdf-1, cdf-2, chca-1, clhm-1, cnnm-1, cnnm-3, cup-4, D1007.15, dat-1, deg-1, deg-3,
degl-1, degl-2, degt-1, del-1, del-10, del-3, del-4, del-5, del-6, del-7, del-8, del-9, delm-1, delm-2, des-2, eat-2, egas-1, egas-2, egas-3, egas-4, egl-19, egl-2, egl-23, egl-36, egl-8,
emre-1, exp-1, exp-2, F10E7.9, F22B5.10, F27C1.2, F31E8.4, F56F4.3, F58G6.3, F58G6.7, flr-1, fpn-1.1, fpn-1.2, ftn-1, ftn-2, hmt-1, hrg-1, hrg-3, hrg-4, hrg-5, hrg-6, irk-1, irk-2, irk-3, itr-1,
K11H12.8, K12C11.3, K12C11.6, K12C11.7, kcc-1, kcc-2, kcc-3, kcnl-1, kcnl-2, kcnl-3, kcnl-4, kqt-1, kqt-2, kqt-3, kvs-1, kvs-2, kvs-3, kvs-4, kvs-5, letm-1, lev-1, lev-8, lgc-1, lgc-10, lgc-11,
lgc-12, lgc-13, lgc-14, lgc-15, lgc-16, lgc-17, lgc-18, lgc-19, lgc-20, lgc-21, lgc-22, lgc-25, lgc-26, lgc-27, lgc-29, lgc-30, lgc-31, lgc-4, lgc-5, lgc-6, lgc-7, lgc-8, lgc-9, lov-1, M02D8.3,
mca-1, mca-2, mca-3, mcu-1, mec-10, mec-4, micu-1, micu-3, mod-5, ncx-10, ncx-2, ncx-3, ncx-4, ncx-5, ncx-6, ncx-7, ncx-8, ncx-9, nhx-1, nhx-2, nhx-3, nhx-5, nhx-6, nhx-9, nipa-1,
nkb-1, nkb-2, nkb-3, nkcc-1, ocr-1, ocr-2, ocr-3, ocr-4, orai-1, pbo-4, pbo-5, pbo-6, pitr-1, pitr-2, pitr-3, pitr-4, pitr-5, pitr-6, pkd-2, plc-1, plc-2, plc-3, pll-1, pmr-1, sca-1,
shk-1, shl-1, shw-1, shw-3, slc-25A37, slc-30A5, slc-30A9, slc-5A12, slo-1, slo-2, snf-1, snf-10, snf-11, snf-12, snf-2, snf-3, snf-5, snf-6, snf-7, snf-9, spe-41, stg-1, stim-1, sup-9, T04B8.5,
tag-120, tag-180, tax-4, tmbi-4, tmc-1, toc-1, tric-1B.1, tric-1B.2, trp-1, trp-2, trp-4, ttm-1, twk-1, twk-10, twk-11, twk-12, twk-13, twk-14, twk-16, twk-18, twk-2, twk-21, twk-22, twk-23, twk-24,
twk-25, twk-26, twk-28, twk-29, twk-3, twk-30, twk-31, twk-32, twk-33, twk-34, twk-35, twk-36, twk-37, twk-39, twk-4, twk-40, twk-42, twk-43, twk-44, twk-45, twk-46, twk-47, twk-48, twk-49, twk-5,
twk-6, twk-7, twk-8, twk-9, unc-103, unc-105, unc-2, unc-29, unc-36, unc-38, unc-58, unc-63, unc-68, unc-77, unc-8, unc-80, xbx-6, Y42H9AR.2, Y54F10AL.1, Y58A7A.1, ZK563.2, ZK686.3

GO term: metal ion transport
The directed movement of metal ions, any metal ion with an electric charge, into, out of or within a cell, or between cells, by means of some agent such as a transporter or pore.
Identifier: GO:0030001
Parent terms: is a monoatomic cation transport
Child terms with annotated genes: transition metal ion transport (47); potassium ion transport (100); sodium ion transport (85); calcium ion transport (107); magnesium ion transport (6)
